GO term: astral microtubule anchoring at mitotic spindle pole body
Species: Candida albicans SC5314
Database: Gene Ontology annotations
Description: Any process in which an astral microtubule is maintained in a specific location in a cell by attachment to a mitotic spindle pole body. Microtubules attach to spindle pole bodies at the minus end.
Identifier: GO:1990734
Parent terms: is a microtubule anchoring at spindle pole body
Aspect: biological process
Evidence codes: IEA electronic annotation

Genes annotated directly (1):
- SPC97: acts upstream of or within, IEA
